Relations of Homo sapiens NOA1 in curated interaction databases, through Pathway Commons

NOA1 interacts with AARS2 (BioGRID) [PMID 34079125]; ABCB8 (IntAct) [PMID 16169070]; ABCF3 (IntAct/HPRD) [PMID 16169070]; AIFM1 (IntAct/HPRD) [PMID 16169070]; APOBEC3C (BioGRID) [PMID 33961781]; ARF1 (IntAct/BioGRID/HPRD) [PMID 16169070]; ARHGEF11 (IntAct/BioGRID) [PMID 32203420]; ATE1 (BioGRID) [PMID 33961781]; ATP5F1B (IntAct) [PMID 28892042]; AUH (BioGRID) [PMID 32877691]; AURKAIP1 (IntAct/BioGRID) [PMID 28514442, 33961781]; BOK (IntAct/BioGRID) [PMID 21900206]; C1QBP (IntAct/BioGRID) [PMID 28892042, 32877691]; CBX6 (IntAct) [PMID 21282530]; CCDC59 (IntAct/BioGRID) [PMID 28514442, 33961781]; CCL14 (BioGRID) [PMID 34133714]; CLPP (BioGRID) [PMID 32628020]; COL9A2 (IntAct/BioGRID/HPRD) [PMID 16169070]; COX8A (BioGRID) [PMID 34079125]; CS (BioGRID) [PMID 32877691, 34079125]; DAP3 (IntAct) [PMID 19103604]; DCTPP1 (IntAct/HPRD) [PMID 16169070]; DDX28 (IntAct) [PMID 28892042]; DLAT (IntAct) [PMID 28892042]; DLD (IntAct) [PMID 28892042].
NOA1 interacts with DLST (IntAct) [PMID 28892042]; ERAL1 (IntAct/BioGRID) [PMID 28892042, 33961781]; ESR1 (IntAct/BioGRID) [PMID 31527615]; EXD2 (BioGRID) [PMID 32877691]; FAM120A (BioGRID) [PMID 33961781]; FASTKD2 (IntAct) [PMID 28892042]; FGF8 (IntAct/BioGRID) [PMID 28514442, 33961781]; GATD3 (BioGRID) [PMID 32877691]; GLI4 (BioGRID) [PMID 33961781]; GRAMD4 (BioGRID) [PMID 34841685]; GRB10 (IntAct/BioGRID) [PMID 21900206]; H1-0 (IntAct/HPRD) [PMID 16169070]; H2BC9 (IntAct/BioGRID) [PMID 30021884]; HADHA (IntAct) [PMID 28892042]; HINT2 (BioGRID) [PMID 32877691]; HNRNPU (BioGRID) [PMID 33961781]; HSCB (IntAct/BioGRID) [PMID 28380382]; HSPA5 (IntAct) [PMID 28892042]; HSPA8 (IntAct/BioGRID/HPRD) [PMID 16169070]; HSPA9 (IntAct) [PMID 28892042]; HSPD1 (IntAct) [PMID 28892042]; IMMP2L (IntAct/BioGRID) [PMID 31617661]; KLHL22 (IntAct/BioGRID) [PMID 28514442, 33961781]; LIN28A (BioGRID) [PMID 24778252, 33961781]; LIN28B (BioGRID) [PMID 33961781].
NOA1 interacts with LRPPRC (IntAct) [PMID 28892042]; MAGEB2 (BioGRID) [PMID 33961781]; MALSU1 (IntAct) [PMID 28892042]; MAP1LC3B (BioGRID) [PMID 33545068]; MAST1 (IntAct/BioGRID) [PMID 32707033]; MCAT (IntAct/BioGRID) [PMID 28892042, 33961781]; MCUR1 (BioGRID) [PMID 32877691]; MDH2 (BioGRID) [PMID 32877691]; MEPCE (BioGRID) [PMID 29845934]; METTL17 (BioGRID) [PMID 32877691]; MGST3 (IntAct) [PMID 29568061]; MIEF1 (IntAct) [PMID 28892042]; MPP3 (IntAct/BioGRID/HPRD) [PMID 16169070]; MRM1 (BioGRID) [PMID 29568061]; MRM3 (IntAct) [PMID 28892042]; MRPL11 (BioGRID) [PMID 32877691]; MRPL12 (IntAct) [PMID 19103604]; MRPL58 (IntAct/BioGRID) [PMID 20186120, 32877691]; MRPS11 (IntAct/BioGRID) [PMID 28514442, 33961781]; MRPS12 (BioGRID) [PMID 32877691]; MRPS15 (IntAct/BioGRID) [PMID 28514442, 33961781]; MRPS17 (BioGRID) [PMID 33961781]; MRPS18B (BioGRID) [PMID 33961781]; MRPS18C (BioGRID) [PMID 33961781]; MRPS2 (BioGRID) [PMID 33961781].
NOA1 interacts with MRPS23 (BioGRID) [PMID 33961781]; MRPS25 (BioGRID) [PMID 33961781]; MRPS26 (BioGRID) [PMID 32877691, 33961781]; MRPS27 (IntAct/BioGRID) [PMID 19103604, 28514442, 33961781]; MRPS31 (BioGRID) [PMID 33961781]; MRPS34 (IntAct/BioGRID) [PMID 28514442, 33961781]; MRPS6 (BioGRID) [PMID 33961781]; MRPS9 (BioGRID) [PMID 33961781]; MTERF3 (IntAct/BioGRID) [PMID 28892042, 32877691]; MTERF4 (IntAct) [PMID 28892042]; MTG2 (IntAct) [PMID 28892042]; MTIF2 (BioGRID) [PMID 32877691]; MTRES1 (BioGRID) [PMID 32877691]; MTRF1 (BioGRID) [PMID 32877691]; MTRF1L (BioGRID) [PMID 32877691]; MTRFR (BioGRID) [PMID 32877691]; MYCN (BioGRID) [PMID 35013218]; NDUFA9 (IntAct) [PMID 19103604]; NDUFAB1 (IntAct) [PMID 28892042]; NDUFS1 (IntAct) [PMID 19103604]; NDUFS3 (IntAct) [PMID 19103604]; NFU1 (IntAct/HPRD) [PMID 16169070]; NSUN4 (IntAct) [PMID 28892042]; NUDCD2 (BioGRID) [PMID 32665550]; OGDH (IntAct) [PMID 28892042].
NOA1 interacts with PDHA1 (IntAct/BioGRID) [PMID 28892042, 34079125]; PDHB (IntAct) [PMID 28892042]; PDK1 (IntAct) [PMID 28892042]; PDK2 (IntAct) [PMID 28892042]; PDK3 (IntAct) [PMID 28892042]; PEMT (HPRD) [PMID 16169070]; PKMYT1 (BioGRID) [PMID 35271311]; PLEKHA4 (BioGRID) [PMID 31091453]; PNMA2 (BioGRID) [PMID 33961781]; POLRMT (IntAct) [PMID 28892042]; PTCD1 (IntAct) [PMID 28892042]; RAF1 (IntAct) [PMID 37045861]; RBM22 (BioGRID) [PMID 34133714]; RBMS2 (BioGRID) [PMID 33961781]; RC3H1 (BioGRID) [PMID 30209976]; RECQL4 (BioGRID) [PMID 29229926]; RHOG (BioGRID) [PMID 31871319]; RPL10 (BioGRID) [PMID 33961781]; RPL13 (BioGRID) [PMID 33961781]; RPL19 (BioGRID) [PMID 33961781]; RPL27A (BioGRID) [PMID 33961781]; RPS6 (BioGRID) [PMID 33961781]; SLIRP (IntAct) [PMID 28892042]; SNRNP70 (BioGRID) [PMID 29802200]; SRSF1 (BioGRID) [PMID 33961781].
NOA1 interacts with SRSF3 (BioGRID) [PMID 33961781]; SSBP1 (BioGRID) [PMID 32877691]; SURF6 (BioGRID) [PMID 33961781]; TFB1M (IntAct) [PMID 28892042]; TRA2A (BioGRID) [PMID 26186194]; TRIM67 (BioGRID) [PMID 36215168]; TRMT10B (IntAct/BioGRID) [PMID 26186194, 28514442, 33961781]; TRUB2 (BioGRID) [PMID 32877691]; WDR18 (IntAct/HPRD) [PMID 16169070]; YARS2 (IntAct) [PMID 28892042]; YBX1 (IntAct) [PMID 28892042]; ZKSCAN8 (BioGRID) [PMID 33961781]; ZNF346 (BioGRID) [PMID 24778252]; ZNF460 (BioGRID) [PMID 33961781]; ZNF467 (BioGRID) [PMID 33961781]; ZNF574 (BioGRID) [PMID 33961781]; ZRANB1 (BioGRID) [PMID 35944360].